# PD001218

Organism: Homo sapiens
Source: Probes & Drugs

Targets (26):
- LMNA (lamin A/C): biochemical pActivity 5.2
- GRIN2A (glutamate ionotropic receptor NMDA type subunit 2A): biochemical pActivity 6.89
- CYP1A2 (cytochrome P450 family 1 subfamily A member 2): biochemical pActivity 5.3
- KMT2A (lysine methyltransferase 2A): biochemical pActivity 4.85
- MEN1 (menin 1): biochemical pActivity 4.85
- TSHR (thyroid stimulating hormone receptor): biochemical pActivity 4.4
- SMN1 (survival of motor neuron 1, telomeric): biochemical pActivity 4.95
- BLM (BLM RecQ like helicase): biochemical pActivity 4.2
- HSD17B10 (hydroxysteroid 17-beta dehydrogenase 10): biochemical pActivity 4.6
- MAPT (microtubule associated protein tau): biochemical pActivity 5.2
- GRIN1 (glutamate ionotropic receptor NMDA type subunit 1): biochemical pActivity 6.89
- GRIN2B (glutamate ionotropic receptor NMDA type subunit 2B): biochemical pActivity 6.89
- GRIA4 (glutamate ionotropic receptor AMPA type subunit 4): biochemical pActivity 4.57
- GRIN2D (glutamate ionotropic receptor NMDA type subunit 2D): biochemical pActivity 6.89
- HPGD (15-hydroxyprostaglandin dehydrogenase): biochemical pActivity 4.45
- GRIA1 (glutamate ionotropic receptor AMPA type subunit 1): biochemical pActivity 4.57
- GRIN3B (glutamate ionotropic receptor NMDA type subunit 3B): biochemical pActivity 6.89
- GRIN3A (glutamate ionotropic receptor NMDA type subunit 3A): biochemical pActivity 6.89
- KDM4E (lysine demethylase 4E): biochemical pActivity 4.53
- ALDH1A1 (aldehyde dehydrogenase 1 family member A1): biochemical pActivity 4.53
- THPO (thrombopoietin): biochemical pActivity 4.9
- GRIN2C (glutamate ionotropic receptor NMDA type subunit 2C): biochemical pActivity 6.89
- FTO (FTO alpha-ketoglutarate dependent dioxygenase): biochemical pActivity 5.3
- GRIA2 (glutamate ionotropic receptor AMPA type subunit 2): biochemical pActivity 4.57
- GRIA3 (glutamate ionotropic receptor AMPA type subunit 3): biochemical pActivity 4.57
- PMP22 (peripheral myelin protein 22): biochemical pActivity 4.92
